Transcription factor: RFX3 (regulatory factor X3)
Species: Homo sapiens
Database: ChEA3 tissue library, lymphatic
Content: genes co-expressed with the factor in samples of this tissue

Co-expressed genes (300):
ZNF236 TBC1D32 FAM228B ZNF431 RTTN ASTN2 PCM1 STK33 CARF SP4 TUT4 NIPBL TRPM7 ZNF549 NRDE2 ZNF257 RICTOR RPAP2 ARID2 ASB3 TRRAP TMEM182 FSIP2 ZNF780B ERCC6
PHIP GVQW1 CDK5RAP2 GON4L DMTF1 RP11-124L9.1 PTAR1 MIPOL1 CPSF6 ANKRD36B CTD-2206N4.4 MON2 TLE4 SMAD2 INO80D REPS1 NUP155 PGM5P2 PSMA6P1 RBM26 TBC1D8B ANKRD36 MTRFR TSC1 TBCK
MAB21L3 ZNF667 CEP350 KPNA5 ALG11 SSBP2 RP11-74M13.4 CEP85L UNC80 ZNF451 MED13 TNKS CPLANE1 ZNF493 VPS13B ZNF711 ZBTB5 ZDHHC15 APOBEC2 SPATA31G1 RBM15 CNTRL ZNF136 PDE7A PIK3C3
ADAMTSL3 SSXP10 EMSY ARID1A KDM4C SON CHD9 ALMS1 SUCO KDM5A KIAA1328 ZNF599 SMG1 TRMT2B VCPIP1 NAPEPLD ARHGEF7 OR4A14P MBD5 ZSCAN30 SNAPC3 ZNF225 ATF7IP ZNF382 ATAD5
HACE1 KMT2C ZNF654 KCNH1 ODF2L BCLAF1 SP3 ZNF426 RP11-486B10.4 PIAS2 USP34 VPS13A ZNF26 MDM4 UBXN7 ZNF45 MMS22L ZNF37BP SCAF11 MYSM1 RHBDD1 TTC34 ZDBF2 PDS5B CCP110
ZNF836 ZNF226 CNKSR2 SMC5 BRD10 ZNF510 KMT5B ZNF621 AC079753.4 INTU UTS2B PACRGL N4BP2L2 RIF1 RP11-393I2.2 ASH1L FAM241A TRDMT1 ZSCAN29 RP11-287D1.3 SCAI SHISA9 ZNF644 BRWD3 KRABD5
PUM2 NEXMIF RIC3 UBN2 TMEM67 RP11-47I22.4 AC004980.9 PI4KA ASB11 TP53TG5 AMER2 CEP135 WDPCP RP11-455G16.1 ZNF420 ZNF766 PHC3 MCOLN3 FAM227A TAS2R4 ZNF587 CBX5 LRRC10 ZDHHC21 CFAP54
HAUS3 FZD3 TCF20 RP11-762H8.2 HELLS NUDT13 POLA1 CHD1 POU5F1P4 S100PBP RSPH3 MYEF2 AKAP9 DPY19L2P2 ZNF264 ZBTB11 GLCCI1 DDX6 CEP126 SEZ6 TPM3P9 CDKAL1 FMR1 DCAF16 GRID2IP
CCNT2 ARID1B RP11-749H20.3 RP11-307A17.2 CEP78 NOPCHAP1 RP11-203I2.2 ZNF141 TMEM45A SCAPER CCDC7 MED23 ZNF33A PHF3 SLC67A2 RESF1 BPTF ADGRB2 TMPO HECTD4 TFF2 RAB39A PDIK1L PRP4K CCDC125
LRRC37A4P IRAK1BP1 ZNF814 PVRIG2P LINC03042 FRYL ATP1B1P1 UTY HNRNPA1P15 TMC2 AVIL DOCK7 ATRX DOCK11 EPC2 RASEF SLC16A7 DOP1A DACH1 ZNF649 BLOC1S6 AC021106.1 KANSL1 KCNA3 MFSD6
DPPA4 SPG11 GABPB2 POU2F1 VPS53 BIRC6 ZNF292 CYP2D8P SFT2D2 BRWD1 MC2R PDS5A ZNF84 ATP8A1 RP11-536C10.3 ATXN7L1 RP11-404F10.6 AVL9 POLR3DP1 MYO15A DPYSL5 PPP1R21 PHB1P5 STAG2 CBFA2T2
ZNF678 ANKRD26 PCNPP5 PAXIP1 TCEANC2 PTBP2 ATP9B C6orf163 RBM33 KIAA2012 TMEM131L UBR5 HTR3B AC007256.5 GALR1 CCDC187 DMXL1 LCLAT1 RPL7P25 XRN1 CCDC90B ESRRG AL590235.1 SLAIN1 AC010287.1
